# RNA polymerase I complex

Organism: Xenopus laevis
Source: Gene Ontology annotations
Aspect: cellular component
Evidence codes: IEA electronic annotation

RNA polymerase I, one of three nuclear DNA-directed RNA polymerases found in all eukaryotes, is a multisubunit complex; typically it produces rRNAs. Two large subunits comprise the most conserved portion including the catalytic site and share similarity with other eukaryotic and bacterial multisubunit RNA polymerases. The remainder of the complex is composed of smaller subunits (generally ten or more), some of which are also found in RNA polymerase III and others of which are also found in RNA polymerases II and III. Although the core is competent to mediate ribonucleic acid synthesis, it requires additional factors to select the appropriate template.

Genes annotated directly (1):
- polr1a.L (polymerase (RNA) I polypeptide A L homeolog): part of, IEA

Identifier: GO:0005736
Synonyms: DNA-directed RNA polymerase I complex
Parent terms: is a DNA-directed RNA polymerase complex; is a nuclear protein-containing complex; part of nucleolus
